Organism: Homo sapiens
Source: ChEA3 tissue library, prostate
Content: genes co-expressed with the factor in samples of this tissue

Co-expressed genes (300):
DEFB109A, HCG27, MTTP, TRBV27, PRSS51, XXBAC-BPG181B23.6, HCG22, CTD-2313N18.7, DEFB109D, PFN1P3, TRIM26BP, GS1-259H13.13, AC073135.8, CICP6, TSSK1B, RP11-145E5.5, OR6E1P, RP11-215A19.2, GLUD1P6, TMEM247, RP11-343C2.7, ALPI, AP002884.2, RP11-586K12.13, AC025263.3,
CSH1, RP11-403P17.5, RP11-23J9.6, REG3A, MRPL42P4, PARP4P3, RP11-15B24.3, PPP1R2P1, AC093724.2, SPDYE18, RP11-77K12.5, SIGLEC22P, AC007228.8, RP11-382B18.5, LDC1P, DEFB109B, ESRRAP2, RP11-551L14.8, RP5-937E21.8, AC055876.1, GOLGA8M, SMIM2, RP11-506K19.1, RP11-433C9.3, RP11-303G3.6,
AC004381.8, XX-FW81066F1.2, WFIKKN2, IGKJ2, RP1-172N19.1, RP11-392E22.5, DEFB131A, EEF1DP2, FAM238A, RP11-192I24.1, RP11-536C10.20, CSH2, CTD-2285G11.1, RP4-614O4.11, BMS1P21, RP11-697N18.3, RP11-123K3.4, AC010642.2, RP11-481L19.3, RP11-141C7.5, RP13-228J13.10, CLDN34, ULK4P1, GOLGA2P2Y, RPSAP41,
BCRP7, RP11-369J21.13, CTD-2547E10.6, SIGLEC6, RP11-605P22.1, RP11-1221G12.2, OR8T1P, AC005779.2, ARSLP1, RPL23AP51, AC090774.2, PGA5, RAB40AL, ENPP7P4, SMURF2P1, ANKRD62P1, RP11-727A23.1, RP11-402G3.3, TRGV2, MIPEPP3, CCL27, RP11-157L3.6, CSPG4P5, TSTD3P, FIGNL2,
RP11-73B2.6, AC023908.1, IDSP1, AC093063.2, RP11-403I13.4, GS1-600G8.4, SAA2-SAA4, RP11-402G3.5, ENDOU, RP13-210D15.4, PYY2, RP11-508N22.9, RP11-193F5.4, SPTLC1P1, RP11-844P9.2, HSFY2, RP13-33H18.1, INHCAP, BPIFB9P, CTD-2104P17.1, NRN1L, RP11-727A23.8, GS1-124K5.8, PCBP2, MRPS31P4,
RP11-23J9.7, RP11-885B4.2, AC016582.2, RP11-795F19.5, FAM86FP, RP11-407P15.1, SULT1A2, LINC00674, RP11-212P7.1, TRGV1, KLF17P2, CTD-2649C14.1, CALHM6, ENPP7P7, RP11-403F21.4, MRPL35P3, CTXN2, CHST4, OR2A1, FAM86KP, TCP10L, UBE2Q2P6, RP11-81A22.5, ANKFN1, RBMY2BP,
ZCCHC18, ABCB1, RP4-809F18.1, GPR146, AP005242.1, ANTXRLP1, RP11-98L5.5, UBE2Q2P11, IGKJ1, FAM187B2P, BMS1P7, FAM74A3, IL21, RP11-119D9.4, RP11-340E6.1, SIGLEC17P, IFITM4P, KRT8P47, CDX1, RP11-182J1.14, TBC1D26, RP11-536C10.12, AL365273.1, ADGRG3, AC092835.2,
OR7E101P, RP11-342A23.1, RP11-100G15.10, RP11-236F9.2, RP11-214K3.25, RP11-474N8.9, CICP4, RP11-343C2.9, RP11-64D22.5, OR5BT1P, ENPP7P1, TRGV5, ENPP7P3, IMPA1P1, ZBTB45P1, BMS1P3, RP11-1223D19.1, GPR79P, CYP4A26P, RP11-113C12.4, ZNF705A, TEX21P, TSSK2, RP4-777O23.3, RP11-69H7.2,
RP1-37E16.12, RP11-404P21.9, ABHD16A, PA2G4P4, RP11-505K9.4, PTCHD3P1, TRDC, RP11-346J10.2, RP3-370M22.8, DRICH1, FBP2, GOLGA8O, TDH, RP13-210D15.9, KCNE5, NME2P1, ANKRD18CP, ULK4P2, PGBD4P3, C3orf85, RFPL1, CADM3, OR9K1P, ATE1OSP, DMBT1,
PTP4A1P6, C5orf67, UBE2Q2P16, PPP1R2P4, FGF10, REP15, WEE2, CTB-161M19.2, MGAM2, RP11-55J15.2, PDE4DIPP4, DASS-23B5.1, ATXN3L, RPL23AP53, ACKR5, ADAD2, IDI2, ZBTB32, NPM1P23, OR5E1P, OR5AH1P, OR7E12P, LINC03124, NCOR1P1, LA16C-306E5.2,
UGT2A3, PKD1L3, LGALS17A, CR848007.2, RPL13P6, ZNF512, CYP2G1P, AGAP13P, ACOT6, VPS11, LILRA4, CCDC33, FAM86HP, CLCP1, FAM90A2P, SCAMP1, TCAF2P1, GS1-114I9.3, RP11-529H20.3, GCSHP3, FDPSP7, CTD-2666L21.1, LA16C-60G3.6, RP11-100G15.12, RP11-266K4.1,
SRP54-AS1, RP11-741G21.1, CD99P1, CAPN3, RP11-166N6.3, GPAA1P1, RP11-756A22.7, RNF186, FAM91A3P, GIMD1, RAB28P5, GRIFIN, PIK3R6, PPP1R2, SLC6A21P, RPS4XP16, OR5BK1P, RPL23AP1, RP11-65B7.2, RP11-330M2.4, CLEC20A, OR52V1P, RP11-453E17.3, LGALS9DP, ADH1A

Transcription factor: HOXA6 (homeobox A6)
